Follicular Helper (Tfh) T cell:Undefined
Homo sapiens, Enrichr library CellMarker Augmented 2021

Set type: marker genes of a cell type
Resource: http://biocc.hrbmu.edu.cn/CellMarker/

Genes (23):
- BATF (basic leucine zipper ATF-like transcription factor)
- BCL6 (BCL6 transcription repressor)
- CD3D (CD3 delta subunit of T-cell receptor complex)
- CD3E (CD3 epsilon subunit of T-cell receptor complex)
- CD3G (CD3 gamma subunit of T-cell receptor complex)
- CD4 (CD4 molecule)
- CD40LG (CD40 ligand)
- CD84 (CD84 molecule)
- CXCR3 (C-X-C motif chemokine receptor 3)
- CXCR5 (C-X-C motif chemokine receptor 5)
- ICOS (inducible T cell costimulator)
- IL12RB2 (interleukin 12 receptor subunit beta 2)
- IL21 (interleukin 21)
- IL6 (interleukin 6)
- IL6R (interleukin 6 receptor)
- IRF4 (interferon regulatory factor 4)
- MAF (MAF bZIP transcription factor)
- PDCD1 (programmed cell death 1)
- SLAMF1 (signaling lymphocytic activation molecule family member 1)
- STAT3 (signal transducer and activator of transcription 3)
- TNFSF4 (TNF superfamily member 4)
- TRA (T cell receptor alpha locus)
- TRB (T cell receptor beta locus)
